Organism: Homo sapiens
Source: Enrichr library Rummagene kinases
Set type: gene sets mined from supplementary tables of open-access papers
Resource: https://rummagene.com/

Genes (95):
ACTC1, ACTN3, ALDOA, ASB2, ATP11B, ATP2A1, BEX1, BEX2, CALM2, CD44, CDKN1A, CFAP46, CFH, COL19A1, COL24A1, CSPG4, DDAH1, DUSP3, EDA2R, EEF2K, EFCAB7, EGR3, ENO3, ENPEP, ERBB3,
ERRFI1, FHOD1, FLRT2, FSD1L, FST, GAPDH, GDNF, GPD1, GPRC5A, GPSM2, GREB1L, GREM2, HBA1, HBA2, HS6ST2, IRF2BPL, KCNA1, KCNJ16, KCNK1, LDHB, LRP1B, MFAP3L, MINAR1, MYBPC2, MYBPH,
MYH1, MYH15, MYL11, MYLK2, MYORG, NABP1, NANOS1, NES, NPNT, OSTN, P3H2, PANX1, PCBP1, PCTP, PDE11A, PDLIM7, PEBP4, PEG10, PELI1, PGR, PLAG1, PMEPA1, PPFIA4, PREPL, PRUNE2,
RCAN3, RCBTB1, RFC5, SCG2, SERPINE1, SESN3, SH3BGR, SLC1A4, SLC22A3, SLC35F1, SLC7A1, SPX, SRGAP2, SRPRA, ST8SIA2, TBC1D1, TNFRSF12A, TSPAN13, WDR47, WEE1

Gene set: PMC6023919-41419 2018 769 MOESM5 ESM.xlsx-Tab S5-Table S5 Differentially Enriched Depleted mRNAs And lncRNAs In The RISC Of DM1 Compared To Control Biopsies Adjusted P Value 0 1 DMPK
Study: PMC6023919
